positive regulation of protein localization to chromatin
Canis lupus familiaris, Gene Ontology annotations

Any process that activates or increases the frequency, rate or extent of protein localization to chromatin.

Identifier: GO:0120187
Synonyms: positive regulation of protein localisation to chromatin
Parent terms: is a positive regulation of protein localization; is a regulation of protein localization to chromatin
Regulates: positively regulates protein localization to chromatin
Aspect: biological process
Evidence codes: IEA electronic annotation

Genes annotated directly (1):
- CDK9 (cyclin dependent kinase 9): involved in, IEA
